Regulator: PTMA (prothymosin alpha)
Species: Homo sapiens
Database: RegNetwork

Targets (37):
SIN3A, HDAC1, RAN, CCNB1, H3C14, STAT3, CDK4, H4C1, KPNB1, PCNA, SET, H2BC8, H2AC14, CDKN1A, IDO2, H1-1, VIPR1, NUP62, EP300, NCOR1, CCNA2, CDK1, TLR9, H3-4, CASP3,
H4C14, RCC1, NUTF2, CASP7, H2BC21, CDK2, IDO1, CREBBP, KPNA2, HDAC2, HSPA1A, PHB2
